Organism: Canis lupus familiaris
Source: Gene Ontology annotations
Aspect: biological process
Evidence codes: IBA biological aspect of ancestor; IEA electronic annotation

Genes annotated directly (1):
- LHCGR (luteinizing hormone/choriogonadotropin receptor): involved in, IBA; IEA

Further genes annotated to more specific terms (7):
- SLIT3 (slit guidance ligand 3)
- ZNF830 (zinc finger protein 830)
- NPPC (natriuretic peptide C)
- INHBA (inhibin subunit beta A)
- NPR2 (natriuretic peptide receptor 2)
- FSHB (follicle stimulating hormone subunit beta)
- FSHR (follicle stimulating hormone receptor)

GO term: ovulation cycle process
A process involved in the sexual cycle seen in females, often with physiologic changes in the endometrium that recur at regular intervals during the reproductive years.
Identifier: GO:0022602
Parent terms: is a reproductive process; is a rhythmic process; part of ovulation cycle
Child terms with annotated genes: preantral ovarian follicle growth (1); antral ovarian follicle growth (2); luteinization (1); luteolysis (1); follicle-stimulating hormone signaling pathway (2); progesterone secretion (1)
